Phenotype: Abnormal number of granulocyte precursors
Species: Homo sapiens
Database: Human Phenotype Ontology gene annotations
Identifier: HP:0012137
Parent terms: is a Abnormal granulocytopoietic cell morphology
Child terms with annotated genes: Granulocytic hyperplasia (6); Granulocytic hypoplasia (2)

Genes with this phenotype in their diseases (2):
- SF3B1 (splicing factor 3b subunit 1): Acquired idiopathic sideroblastic anemia (ORPHA:75564, occasional)
- TET2 (tet methylcytosine dioxygenase 2): Acquired idiopathic sideroblastic anemia (ORPHA:75564, occasional)

Further genes annotated to more specific terms (7):
- ASXL1 (ASXL transcriptional regulator 1)
- CSF3R (colony stimulating factor 3 receptor)
- IRF8 (interferon regulatory factor 8)
- KIT (KIT proto-oncogene, receptor tyrosine kinase)
- RPL18 (ribosomal protein L18)
- RPL26 (ribosomal protein L26)
- SRSF2 (serine and arginine rich splicing factor 2)
